microRNA set: NONHSAG001530
Species: Homo sapiens
Database: miEAA, NPInter mature

microRNAs (1):
hsa-miR-490-3p
